# nonhomologous

Organism: Homo sapiens
Source: Harmonizome dataset GeneRIF Biological Term Annotations
Set type: biological term
Association: gene-biological term associations from literature-supported statements describing functions of genes
Measurement: association by literature curation

Genes (64):
ABCB1, ABL1, AICDA, APEX1, APLF, APP, ASPM, ATM, AZF1, BCKDHA, BCLAF1, BLM, BRCA1, CENPA, DCLRE1C, F8, HBA1, HBA2, HSP90AA1, IDS, ILF2, ILF3, KRAS, LDLR, LIG3,
LIG4, MID1, MRE11, MYC, NAMPT, NBN, NHEJ1, NTRK1, NTRK2, OAZ1, PARP1, PARP3, PAXX, PHF1, PLP1, PNKP, POLL, POLM, PPP6C, PRKDC, RAB11FIP5, RAD50, RAP1A, RECQL, RNF8,
RSF1, SERPINE1, SETMAR, SMARCA5, TERF2, TERF2IP, TOP2A, UVRAG, WRN, XRCC1, XRCC3, XRCC4, XRCC5, XRCC6
